Organism: Xenopus laevis
Source: Gene Ontology annotations
Aspect: biological process
Evidence codes: ISS sequence or structural similarity

Genes annotated directly (1):
- parp1.L (poly(ADP-ribose) polymerase 1 L homeolog): acts upstream of or within, ISS

GO term: protein poly-ADP-ribosylation
The transfer of multiple ADP-ribose residues from NAD to a protein amino acid, forming a poly(ADP-ribose) chain.
Identifier: GO:0070212
Synonyms: addition of poly-ADP-ribose to protein; poly(ADP-ribose) addition to protein; protein amino acid poly-ADP-ribosylation; protein poly(ADP-ribose) synthesis
Parent terms: is a post-translational protein modification
